microRNA: gga-miR-1812-3p
Species: Gallus gallus
Database: miRDB v6.0
Method: targets predicted by MirTarget, scored from 50 to 100; a score above 80 is most likely real

Predicted targets, score 80 to 90 (47):
- STXBP6 (syntaxin binding protein 6)
- BBS5 (Bardet-Biedl syndrome 5)
- AMACR (alpha-methylacyl-CoA racemase)
- USP9 (ubiquitin specific peptidase 9)
- UFL1 (UFM1 specific ligase 1)
- GSTA2 (glutathione S-transferase alpha 2)
- CPEB4 (cytoplasmic polyadenylation element binding protein 4)
- AFF4 (AF4/FMR2 family member 4)
- PANK4 (pantothenate kinase 4)
- HAUS3 (HAUS augmin-like complex, subunit 3)
- MOCS3 (molybdenum cofactor synthesis 3)
- CCNY (cyclin Y)
- BRWD3 (bromodomain and WD repeat domain containing 3)
- ASAP1 (ArfGAP with SH3 domain, ankyrin repeat and PH domain 1)
- RPS6KC1 (ribosomal protein S6 kinase C1)
- SLC10A2 (solute carrier family 10 member 2)
- LPIN2 (lipin 2)
- STRBP (spermatid perinuclear RNA binding protein)
- TMEM68 (transmembrane protein 68)
- HSD17B3 (hydroxysteroid 17-beta dehydrogenase 3)
- FMNL2 (formin like 2)
- VWA3A (von Willebrand factor A domain containing 3A)
- VPS35 (VPS35 retromer complex component)
- CYP2U1 (cytochrome P450 family 2 subfamily U member 1)
- HECW1 (HECT, C2 and WW domain containing E3 ubiquitin protein ligase 1)
- LCOR (ligand dependent nuclear receptor corepressor)
- PIGA (phosphatidylinositol glycan anchor biosynthesis class A)
- MINAR1 (membrane integral NOTCH2 associated receptor 1)
- OGFRL1 (opioid growth factor receptor like 1)
- BORCS7 (BLOC-1 related complex subunit 7)
- KLHL4 (kelch like family member 4)
- ZSWIM5 (zinc finger SWIM-type containing 5)
- RNF111 (ring finger protein 111)
- ARHGAP19 (Rho GTPase activating protein 19)
- KNDC1 (kinase non-catalytic C-lobe domain containing 1)
- NELFCD (negative elongation factor complex member C/D)
- ITGB8 (integrin subunit beta 8)
- VRK1 (VRK serine/threonine kinase 1)
- C2orf69 (C2orf69 homolog)
- TAF1B (TATA-box binding protein associated factor, RNA polymerase I subunit B)
- ZSWIM6 (zinc finger SWIM-type containing 6)
- GPATCH2 (G-patch domain containing 2)
- MAPK15 (mitogen-activated protein kinase 15)
- GPC5 (glypican 5)
- FAM120C (family with sequence similarity 120C)
- NWD2 (NACHT and WD repeat domain containing 2)
- TAF5 (TATA-box binding protein associated factor 5)

Predicted targets, score 90 to 100 (14):
CYP2J19 DBR1 EIF4G2 FAM13C KCNN2 MAP3K1 MYO16 PRMT1 PSME3 RNF128 SHOC2 SLC35G1 TRAF3 USP44

Transcript models since retired from RefSeq, score 80 or more (44):
- XM_004934680
- XM_004934681
- XM_004941941
- XM_004943815
- XM_004943816
- XM_015272684
- XM_015272690
- XM_015272699
- XM_015272706
- XM_015274645
- XM_015276527
- XM_015278746
- XM_015279424
- XM_015281617
- XM_015281619
- XM_015281620
- XM_015281621
- XM_015281666
- XM_015283134
- XM_015283135
- XM_015283890
- XM_015283952
- XM_015284824
- XM_015284825
- XM_015285679
- XM_015285680
- XM_015285681
- XM_015287275
- XM_015287276
- XM_015287278
- XM_015287280
- XM_015287281
- XM_015287818
- XM_015287823
- XM_015288024
- XM_015288026
- XM_015288652
- XM_015288654
- XM_015292001
- XM_015292024
- XM_015292752
- XM_015294063
- XM_418870
- XM_421488
